PMC10319845-mmc5.xlsx-231 EZH2 Pos siRA siRB-siRelA Down Only
Homo sapiens, Enrichr library Rummagene signatures

Study: PMC10319845
Set type: gene sets mined from supplementary tables of open-access papers
Resource: https://rummagene.com/

Labelled down (415):
AASDHPPT, ABCB10, ABHD5, ABITRAM, ACTN1, ADAMTS6, ADI1, AEN, AGPAT5, AJUBA, AK2, AKIRIN1, ALDH1B1, ALDH6A1, ALDH9A1, ALG14, ANAPC7, ANKRD1, ANKRD13A, AOX1, AP1AR, AP1S2, AP3M2, ARHGAP39, ARHGDIA,
ARHGEF2, ARL5B, ARL6IP6, ARMC6, ARPC2, ATP2B1, B3GALNT2, BACH1, BCAT1, BCCIP, BCL7B, BICD2, BIRC3, BNIP2, BOP1, BPNT2, BTF3, BYSL, C1QBP, C2CD2L, CA13, CACUL1, CAPZA1, CAV2, CBL,
CCDC124, CCDC190, CCDC86, CCNC, CCT2, CCT8, CD274, CDA, CDCA5, CDCA7L, CDK2, CDV3, CENPQ, CFL2, CHERP, CHMP1B, CHUK, CIAO2B, CLCN4, CLDN12, CLIC1, CLK3, CLTB, COMMD5, COMMD6,
CRCP, CRK, CRKL, CSF2, CSNK2A1, CSNK2A3, CTNNAL1, CUL2, CYB5B, DARS1, DCAF13, DCTPP1, DCXR, DDX18, DDX21, DDX39A, DENND6A, DENR, DHX16, DKC1, DKK1, DLAT, DNAAF5, DNAJA1, DNAJB6,
DNAJB9, DNAJC5, DOLPP1, DPH7, DPM1, DR1, DROSHA, DTL, DUSP5, E2F4, EBNA1BP2, EIF2AK1, EIF2B3, EIF2S2, EIF5, ELF4, ELK4, ELL, ELOVL5, ENOPH1, EPHA2, ERCC2, ESCO2, EVI2A, EZR,
FAM114A2, FAM167A, FAM174C, FARSA, FAT3, FBL, FBXL12, FBXO28, FEN1, FPGS, FRS2, FTSJ1, GART, GATAD2A, GBP1, GBP2, GBP3, GEMIN4, GGCT, GID8, GJA1, GMFB, GNA12, GNPDA1, GNPNAT1,
GPAT3, GPATCH8, GPR107, GRWD1, GSS, GTPBP4, GTPBP6, HAUS2, HAX1, HDGF, HERC3, HGH1, HIF1AN, HK1, HK2, HNRNPA0, HNRNPC, HNRNPCL1, HNRNPCL2, HNRNPCL4, HSBP1, HSP90AB1, HSP90AB3P, ICMT, IER3,
IFRD2, IGF2BP3, ILF2, INPP5A, INPP5B, INSIG1, ITPRIP, JOSD1, KCTD5, KCTD9, KIFC3, KIRREL1, KLHL4, KLHL8, KMT5A, KPNA4, LAMB3, LDHA, LIN7C, LRP12, LRR1, LYAR, LYSMD3, LZIC, MAK16,
MAT2A, MBD2, MBD4, MBNL1, MCM2, MDM2, ME2, MFAP3, MFN2, MGAT1, MIB1, MIGA1, MORF4L2, MRPL1, MRPL16, MRPS10, MSN, MT1X, MT2A, MTHFD2, MYBBP1A, NABP1, NBN, NDUFA5, NEK7,
NFE2L3, NFKBIB, NFYA, NIP7, NIPA1, NOL6, NOLC1, NONO, NPM1, NR1H2, NSUN2, NUCLEOLIN, NUDCD1, NUDT21, NUP50, NUP62, OAT, P4HA1, PABPC1, PABPC3, PAG1, PAK1IP1, PANK3, PCBP1, PCNX4,
PDK1, PDXP, PES1, PFDN2, PFDN4, PGAM1, PGAM4, PGM2L1, PHB2, PHF5A, PIP5K1A, PITPNB, PLA2G15, PLSCR4, PMAIP1, POLR2H, POLR3A, POM121, POM121B, POM121C, POU2F2, PPIF, PPME1, PPP1CC, PRDX3,
PRMT3, PROSER2, PRP4K, PSMB6, PSME3, PTGES3, PTX3, PUM1, PUM3, PURB, PUS7, PVR, PWP1, PYGL, PYGO1, RAB10, RAB11FIP2, RAB12, RAB22A, RAB2B, RABIF, RANBP1, RBBP4, RBFOX2, RBPJ,
REEP3, RELA, RFWD3, RFX5, RNF126, RNF24, RNF38, ROBO1, RPIA, RSL1D1, RSL24D1, RUMY1, RUMY2, RUMY3, RUMY4, RUVBL1, SAA1, SAA2, SART3, SCRN1, SEC62, SELENOF, SENP2, SENP3, SERP1,
SERPINE1, SERTAD2, SKP1, SLC1A5, SLC20A1, SLC25A37, SLC25A43, SLC37A3, SLC39A14, SLC41A1, SLC71A2, SNRPA1, SOCS3, SPC24, SPRTN, SPTSSA, SRM, SRP72, SRPRB, SSR3, STAG2, STRN4, STX6, STX7, SUCLA2,
SYNCRIP, TAB2, TACC1, TADA3, TAF7, TAF9B, TAOK1, TAPBP, TARS1, TBCE, TCP1, TERF2IP, TFRC, TGM2, THOC3, TM9SF2, TMED4, TMEM106C, TMEM109, TMEM138, TMEM9B, TMX1, TNFAIP3, TOB2, TOMM20,
TOMM40, TOP1, TOR1A, TRIP13, TRIR, TRMT10A, TRMT6, TRMT61A, TSNAX, TSPAN5, TSR2, TUG1, UAP1, UBA2, UBAC2, UBE2M, URB2, USP10, USP12, UTP25, UTP4, VAMP7, VARS1, VPS37B, WDR3,
WDR36, WDR43, WDR5, WDR70, XPO7, YARS1, YWHAZ, ZBTB18, ZCCHC2, ZEB1, ZFAND3, ZFP91, ZHX1, ZPR1, ZWINT
